Organism: Mus musculus
Source: Mouse Genome Informatics, Mammalian Phenotype annotations of single-gene genotypes

Genes whose perturbation gives this phenotype (4):
- Psme2 (proteasome (prosome, macropain) activator subunit 2 (PA28 beta)): Psme2<tm1Yya>/Psme2<tm1Yya> PMID:10591649
- Tapbp (TAP binding protein): Tapbp<tm1Luc>/Tapbp<tm1Luc> PMID:10981964
- Tap1 (transporter 1, ATP-binding cassette, sub-family B (MDR/TAP)): Tap1<tm1Arp>/Tap1<tm1Arp> PMID:10981964
- Tap2 (transporter 2, ATP-binding cassette, sub-family B (MDR/TAP)): Tap2<m1Btlr>/Tap2<m1Btlr>

Phenotype: defective assembly of class I molecules
impaired production of major histocompatibility complex class I molecules
Identifier: MP:0001837
Parent terms: is a abnormal antigen presentation via MHC class I
